Organism: Homo sapiens
Source: ChEA3 tissue library, fibroblast
Content: genes co-expressed with the factor in samples of this tissue

Co-expressed genes (300):
RMI2, DDX18, DASS-23B5.2, VN2R19P, STMN1P2, NR6A1, PIGCP2, DNA2, SNRPCP6, FAM228A, AC004066.2, HLA-DPB2, VEZF1, RIOK1, AC009502.1, DTL, MLH3, FLT1P1, RP11-160H12.3, CYCSP19, ESRP1, G3BP2, PAICS, CHD7, AIF1,
LEMD1, PALS2, INPP5F, CHAF1A, SMARCC1, HAUS6, XRCC5, MTFR1, MED14, HLA-DPA3, TXNDC2, TICRR, DGKK, SDAD1P2, WDR33, CENPU, POLD3, ANAPC1, PHIP, CSE1L, ELOCP29, HSPD1, SPTLC1P4, CBX5, ETF1,
KLHL23, LIN28B, ARHGAP19, EIF5AP3, RP5-1155K23.4, RPSAP13, RPS15A, NPM1, NKAIN1, MRPL3, GPANK1, TAF4B, PPP1CC, MEPE, BANF1P1, TDRP, SUGT1P2, KDM6A, ARPP19, TET1, PROM1, SET, ATP6V0E1P1, DDX46, OPN1MW,
ALMS1, WDHD1, STRBP, AC109631.1, CALML4, GMPS, H2AZP5, CNOT1, VWDE, GABRP, L1TD1, TOPBP1, TRIM24, PHB1P2, POU2F1, QRSL1P1, JPH1, WRN, NUDT21, RAB25, RP11-520B13.8, AKIRIN2P1, MCM3, FNBP1L, KDM1A,
SEPHS1, XPO5, WNK3, AMER1, DCST2, PTBP3, DCAF12, QSER1, HMGB3, NUP155, RP11-277I20.3, ICE1, RP11-78F17.3, ARL5A, NUP153, CCT5, AGPAT5, IFIT1P1, RPL22, FABP6, EIF4EBP2, RP11-420K14.3, CBX1, OR13K1P, MCM6,
RBM12, RP11-173M1.5, USP44, RSL1D1, ZNF730, H1-6, GPR19, ORC1, GINS1, RP11-255H23.2, AHCTF1, NASP, LARS1, ZBTB39, SUMO2, AK4, RP3-425C14.7, IQCB1, RBM27, TAS2R6P, CKMT1A, RP13-210D15.9, ANP32A, COPG2, CCT6A,
IPO5, RP11-777B9.1, H3-3A, MARK1, KNTC1, MED12L, EPB41L4B, NEMP2, FXR1, PLCH1, CCND2, RBPMS2, HASPIN, UBA2, GABRQ, MAL2, NUCLEOLIN, RP11-138C24.2, RNMT, NSD1, CRIPTO, ARHGEF10, G3BP1, PPM1B, TEX10,
BMS1, COX6CP12, DUSP16, HTR7, LRPPRC, KLKB1, H1-1, ARL6IP6, POLR3G, FAM169A, RASL11B, NDC1, SMIM24, ATP6V0E1P3, RP11-479A21.1, RBM26, TNPO1, GMFB, CTC-260E6.7, RP11-389C8.1, B3GALT5, TRIM33, ABCF2P2, KIAA1143, FAN1,
TRIM71, POLR1B, CBX3, TTC9, SLC7A3, DEK, FGFBP3, TIMCC, AIF1L, PSIP1, NUP205, LRBA, BEND3, PHC1P1, HSD11B2, KIF2A, HEATR1, RCC2, SNRPB2, MTATP6P17, CISD2, BLM, WFDC6, ANKRD61, RNGTT,
PDK3, GPBP1L1, WBP11, TJP1, MCMBP, MTND5P13, GRPR, KIF24, TTI1, POLA1, LRRN1, MSH2, CRIP3, RP11-927P21.12, ZNF717, PHF21B, BNIP3P22, RFX7, HCN4, EMX1, PRKDC, RCN2, AC021876.4, GGA2, MED1,
USP9X, TRIM45, ABCA11P, CCDC6, PARD3, ZNF462, PROKR1, MRPL19, BNIP3P39, XPO7, ACVR2B, SYT6, SMARCA5, PIK3C2A, MCM10, SNRNP25, GABRB3, TFAM, ZNF728, AFDN, ARHGEF19, ZNF678, CBL, PPAT, AGTPBP1,
AC021106.1, ADD2, NLRP3P1, TGS1, CTCF, RP11-255A11.4, XPO4, NOL7, MIS18A, HSP90AB1, JPT2, YWHAE, N4BP2, HMX2, KLHL4, CLCP1, PROK2, DEPDC1B, OLA1, AGKP1, OSBPL6, PRKD3, SNRPD3, PTPRZ1, VN1R51P

Transcription factor: ZBTB14 (zinc finger and BTB domain containing 14)
